negative regulation of endoplasmic reticulum calcium ion concentration
Rattus norvegicus, Gene Ontology annotations

Any process that decreases the concentration of calcium ions in the endoplasmic reticulum.

Identifier: GO:0032471
Synonyms: endoplasmic reticulum calcium ion concentration reduction; ER calcium ion concentration reduction; reduction of calcium ion concentration in endoplasmic reticulum; reduction of calcium ion concentration in ER; reduction of endoplasmic reticulum calcium ion concentration; reduction of ER calcium ion concentration
Parent terms: is a endoplasmic reticulum calcium ion homeostasis
Aspect: biological process
Evidence codes: IEA electronic annotation; ISO sequence orthology

Genes annotated directly (7):
- Bak1 (BCL2-antagonist/killer 1): acts upstream of or within, ISO
- Bax (BCL2 associated X, apoptosis regulator): acts upstream of or within, ISO
- Tgm2 (transglutaminase 2): involved in, ISO
- Atp2a1 (ATPase sarcoplasmic/endoplasmic reticulum Ca2+ transporting 1): involved in, ISO
- Rap1gds1 (Rap1 GTPase-GDP dissociation stimulator 1): involved in, IEA; ISO
- AABR07005775.1: involved in, IEA
- Thada (THADA, armadillo repeat containing): involved in, ISO
